Polycystic kidney disease 2-like 1 (TRPP2)
Therapeutic Target Database, literature-reported target

Gene: PKD2L1
Synonyms: Polycystin-L1; Polycystin-L; Polycystin-2L1; Polycystin-2 homolog; Polycystic kidney disease 2-like 1 protein; PKDL; PKD2L
Function: Pore-forming subunit of a heterotetrameric, non-selective cation channel that is permeable to Ca(2+). Pore-forming subunit of a calcium-permeant ion channel formed by PKD1L2 and PKD1L1 in primary cilia, where it controls cilium calcium concentration, but does not affect cytoplasmic calcium concentration. The channel formed by PKD1L2 and PKD1L1 in primary cilia regulates sonic hedgehog/SHH signaling and GLI2 transcription. Pore-forming subunit of a channel formed by PKD1L2 and PKD1L3 that contributes to sour taste perception in gustatory cells. The heteromeric channel formed by PKD1L2 and PKD1L3 is activated by low pH, but opens only when the extracellular pH rises again. May play a role in the perception of carbonation taste (By similarity). May play a role in the sensory perception of water, via a mechanism that activates the channel in response to dilution of salivary bicarbonate and changes in salivary pH (By similarity).

Drugs by highest clinical status
Investigative: malic acid (activator); phenamil (blocker (channel blocker)); flufenamate (blocker (channel blocker)); benzamil (blocker (channel blocker)); citric acid (activator)
